# Wnt3a

Organism: Mus musculus
Source: miEAA, miRTarBase mature

microRNAs (3):
mmu-miR-15a-5p, mmu-miR-16-5p, mmu-miR-27a-3p
